# GOBP_CELLULAR_RESPONSE_TO_CHOLESTEROL

Organism: Homo sapiens
Source: MSigDB 2026.2.Hs, GO biological process

cellular response to cholesterol

Members (18):
MIR185 DAG1 PTCH1 LRP6 ABCA1 MIR96 SMO NFE2L1 INHBB MLC1 CES1 MIR182 CYP7A1 GPR155 INHBA LRP8 GPLD1 OSBPL7

Exact source: GO:0071397
